ABplpppapa
Caenorhabditis elegans, Alliance of Genome Resources curated wild-type expression

embryonic cell

Identifier: WBbt:0006488
Parent terms: is a embryonic cell

Genes expressed here (3):
- egl-18 (Putative transcription factor egl-18): (Nematoda Life Stage, in situ reporter) PMID:11532911
- ten-1 (EGF-like domain-containing protein;Teneurin-1;Tox-GHH domain-containing protein): (Nematoda Life Stage, in situ reporter) PMID:15936327
- elt-6 (Transcription factor elt-6): (Nematoda Life Stage, in situ reporter) PMID:11532911
